positive regulation of cellular response to macrophage colony-stimulating factor stimulus
Mus musculus, Gene Ontology annotations

Any process that activates or increases the frequency, rate or extent of cellular response to macrophage colony-stimulating factor stimulus.

Identifier: GO:1903974
Synonyms: positive regulation of cellular response to M-CSF stimulus; positive regulation of cellular response to macrophage colony-stimulating factor; up regulation of cellular response to M-CSF stimulus; up regulation of cellular response to macrophage colony-stimulating factor; up regulation of cellular response to macrophage colony-stimulating factor stimulus; up-regulation of cellular response to M-CSF stimulus
Parent terms: is a positive regulation of response to macrophage colony-stimulating factor; is a regulation of cellular response to macrophage colony-stimulating factor stimulus
Regulates: positively regulates cellular response to macrophage colony-stimulating factor stimulus
Aspect: biological process
Evidence codes: IEA electronic annotation; ISO sequence orthology

Genes annotated directly (2):
- Tlr2 (toll-like receptor 2): involved in, ISO
- Tlr4 (toll-like receptor 4): involved in, IEA; ISO
